IDELALISIB
Homo sapiens, Harmonizome dataset DGIdb Drug Targets 2026

A member of the class of quinazolines that is 5-fluoro-3-phenylquinazolin-4-one in which the hydrogen at position 2 is replaced by a (1S)-1-(3H-purin-6-ylamino)propyl group. used for for the treatment of refractory indolent non-Hodgkin's lymphoma and relapsed chronic lymphocytic leukemia. (Chemical Entities of Biological Interest Ontology, CHEBI_82701)

Link: https://dgidb.org/results?searchType=drug&searchTerms=IDELALISIB
Set type: drug
Association: protein-drug associations by data aggregation and curation
Measurement: association by data aggregation

Genes (7):
- PIK3CD (phosphatidylinositol-4,5-bisphosphate 3-kinase catalytic subunit delta)
- PIK3CA (phosphatidylinositol-4,5-bisphosphate 3-kinase catalytic subunit alpha)
- PTEN (phosphatase and tensin homolog)
- BRAF (B-Raf proto-oncogene, serine/threonine kinase)
- PIK3CB (phosphatidylinositol-4,5-bisphosphate 3-kinase catalytic subunit beta)
- PIK3CG (phosphatidylinositol-4,5-bisphosphate 3-kinase catalytic subunit gamma)
- TP53 (tumor protein p53)
